Organism: Mus musculus
Source: MSigDB 2026.2.Mm, GO biological process

Members (5):
Tk2, Adk, Dck, Dguok, Guk1

Gene list: GOBP_PURINE_DEOXYRIBONUCLEOTIDE_BIOSYNTHETIC_PROCESS
purine deoxyribonucleotide biosynthetic process
Exact source: GO:0009153
